Organism: Homo sapiens
Source: Enrichr library Jensen DISEASES Experimental 2025
Set type: genes associated with a disease
Resource: http://diseases.jensenlab.org/

Genes (9):
- JRK (Jrk helix-turn-helix protein)
- LYNX1 (Ly6/neurotoxin 1)
- THEM6 (thioesterase superfamily member 6)
- SLURP2 (secreted LY6/PLAUR domain containing 2)
- LY6K (lymphocyte antigen 6 family member K)
- ARC (activity regulated cytoskeleton associated protein)
- PSCA (prostate stem cell antigen)
- LYPD2 (LY6/PLAUR domain containing 2)
- SLURP1 (secreted LY6/PLAUR domain containing 1)

Gene set: GASTRITIS
